Organism: Homo sapiens
Source: Enrichr library CellMarker Augmented 2021
Set type: marker genes of a cell type
Resource: http://biocc.hrbmu.edu.cn/CellMarker/

Genes (98):
A2M ACKR1 ACVRL1 ADCY4 ADGRF5 ADGRL4 ADORA3 APLNR AQP1 ARHGEF15 BCL6B BMX C1QA C1QB C1QC CALCRL CCL14 CCL21 CD14 CD163 CD34 CD93 CDH5 CLDN5 CLEC10A
CLEC14A CLEC1A CLEC3B CMKLR1 CSF1R CSF2RB CYYR1 DYSF ECSCR EMCN ERG ESAM F13A1 FABP4 FCGR3A FGD5 FGL2 FHL5 FLT1 FOLR2 FPR3 GGT5 GIMAP1 GIMAP4 GIMAP5
GIMAP6 GIMAP7 GIMAP8 GJA4 GPIHBP1 GPR34 GPR4 HBB KDR LRRC32 LYVE1 MMRN1 MMRN2 MPEG1 MRC1 MS4A4A MS4A6A MS4A7 MYCT1 MYH11 NOTCH4 PCDH12 PECAM1 PLVAP RAMP3
RNASE1 ROBO4 SCARF1 SELE SELP SHE SHROOM4 SIGLEC1 SLCO2B1 SOX17 SPARCL1 STAB1 TDRD10 TEK TIE1 TLR4 TMEM176A TMEM176B TNS1 TYROBP VSIG4 VWF ZNF366

Set: Endothelial cell:Skin
